early-onset lamellar cataract
Homo sapiens, GenCC gene-disease validity submissions

Identifier: MONDO:0018611

Genes (11):
- CRYBA4 (crystallin beta A4): supportive (autosomal dominant, Orphanet) PMID:16960806
- CRYGB (crystallin gamma B): supportive (autosomal dominant, Orphanet) PMID:23288985
- CRYAB (crystallin alpha B): supportive (autosomal dominant, Orphanet) PMID:16505043
- MIP (major intrinsic protein of lens fiber): supportive (autosomal dominant, Orphanet) PMID:23116563
- CRYGD (crystallin gamma D): supportive (autosomal dominant, Orphanet) PMID:12011157 PMID:21866214
- BFSP2 (beaded filament structural protein 2): supportive (autosomal dominant, Orphanet) PMID:10729115 PMID:18958306
- HSF4 (heat shock transcription factor 4): supportive (autosomal dominant, Orphanet) PMID:12089525
- CRYGC (crystallin gamma C): supportive (autosomal dominant, Orphanet) PMID:12011157
- CRYGS (crystallin gamma S): supportive (autosomal dominant, Orphanet) PMID:16141006 PMID:18587492
- CRYBA1 (crystallin beta A1): supportive (autosomal dominant, Orphanet) PMID:15016766
- CRYAA (crystallin alpha A): supportive (autosomal dominant, Orphanet) PMID:23255486
